# lissencephaly

Organism: Mus musculus
Source: Alliance of Genome Resources disease annotations
Evidence codes: IEA electronic annotation; TAS traceable author statement

A congenital nervous system abnormality characterized by the absence of folds in the cerebral cortex and caused_by defective neuronal migration during the 12th to 24th weeks of gestation.

Associated genes (27):
- Arx (aristaless related homeobox): implicated, TAS (Arx<tm1Kki>) PMID:12379852; TAS (Arx<tm2Kki>) PMID:22565167
- Cdk18 (cyclin dependent kinase 18): implicated via orthology, IEA based on PHO85 (Sce)
- Cdk5 (cyclin dependent kinase 5): implicated via orthology, IEA based on PHO85 (Sce), cdk-5 (Cel)
- Cdk5r1 (cyclin dependent kinase 5, regulatory subunit 1): implicated via orthology, IEA based on cdka-1 (Cel)
- Cdk5r2 (cyclin dependent kinase 5, regulatory subunit 2): implicated via orthology, IEA based on cdka-1 (Cel)
- Dag1 (dystroglycan 1): implicated, TAS (Dag1<tm2Kcam>) PMID:12140559; TAS PMID:12140559 | implicated via orthology, IEA based on Dg (Dme)
- Dcx (doublecortin): implicated, TAS (Dcx<tm1.2Ffr>) PMID:16571605 | implicated via orthology, IEA based on DCX (Hsa)
- Dync1h1 (dynein cytoplasmic 1 heavy chain 1): implicated via orthology, IEA based on DYN1 (Sce), dhc-1 (Cel)
- Nde1 (nudE neurodevelopment protein 1): implicated via orthology, IEA based on nud-2 (Cel)
- Ndel1 (nudE neurodevelopment protein 1 like 1): implicated via orthology, IEA based on nud-2 (Cel)
- Nos1 (nitric oxide synthase 1, neuronal): implicated via orthology, IEA based on Nos (Dme)
- Nos2 (nitric oxide synthase 2, inducible): implicated via orthology, IEA based on Nos (Dme)
- Nos3 (nitric oxide synthase 3, endothelial cell): implicated via orthology, IEA based on Nos (Dme)
- Nudc (nudC nuclear distribution protein): implicated via orthology, IEA based on nud-1 (Cel)
- Pafah1b1 (platelet-activating factor acetylhydrolase, isoform 1b, subunit 1): implicated, TAS (Pafah1b1<tm2.2Awb>) PMID:9697693; TAS PMID:9697693; TAS (Pafah1b1<tm1Or>) PMID:11344260; 2 more | implicated via orthology, IEA based on PAFAH1B1 (Hsa); IEA based on PAC1 (Sce), lis-1 (Cel)
- Pomgnt1 (protein O-linked mannose beta 1,2-N-acetylglucosaminyltransferase): implicated via orthology, IEA based on POMGNT1 (Hsa)
- Pomt1 (protein-O-mannosyltransferase 1): implicated via orthology, IEA based on POMT1 (Hsa)
- Pomt2 (protein-O-mannosyltransferase 2): implicated via orthology, IEA based on POMT2 (Hsa)
- Tuba1a (tubulin, alpha 1A): implicated via orthology, IEA based on TUB1 (Sce), TUB3 (Sce), TUBA1A (Hsa) | implicated, TAS (Tuba1a<Jna>) PMID:17218254
- Tuba1b (tubulin, alpha 1B): implicated via orthology, IEA based on TUB1 (Sce), TUB3 (Sce)
- Tuba1c (tubulin, alpha 1C): implicated via orthology, IEA based on TUB1 (Sce), TUB3 (Sce)
- Tuba3a (tubulin, alpha 3A): implicated via orthology, IEA based on TUB1 (Sce), TUB3 (Sce)
- Tuba3b (tubulin, alpha 3B): implicated via orthology, IEA based on TUB1 (Sce), TUB3 (Sce)
- Tuba4a (tubulin, alpha 4A): implicated via orthology, IEA based on TUB1 (Sce), TUB3 (Sce)
- Tuba8 (tubulin, alpha 8): implicated via orthology, IEA based on TUB1 (Sce)
- Tubal3 (tubulin, alpha-like 3): implicated via orthology, IEA based on TUB1 (Sce), TUB3 (Sce)
- Wdr75 (WD repeat domain 75): implicated via orthology, IEA based on NAN1 (Sce)

Further genes annotated to more specific terms (32):
Large1, Pomk, Rxylt1, Tmtc3, Pomgnt2, B4gat1, Lamb1, Gmppb, Cep85l, Dph1, Reln, Col4a1, Hic1, Actg2, Actbl2, Actb, Fktn, Macf1, Mnt, Actc1, Trp73, Fkrp, Acta1, B3galnt2, Actg1,
Ywhae, Cradd, Katnb1, Pidd1, Crppa, Acta2, Tubgcp2

Identifier: DOID:0050453
Synonyms: agyria; broad gyri of cerebrum; ILS; large gyri of cerebrum; lissencephalia; Lissencephalies
Parent terms: is a congenital nervous system abnormality; is a Malformations of Cortical Development, Group II
Child terms with annotated genes: Baraitser-Winter syndrome (7); Miller-Dieker lissencephaly syndrome (5); Norman-Roberts syndrome (1); primary ciliary dyskinesia 47 and lissencephaly (1); autosomal recessive intellectual developmental disorder 34 (1); autosomal recessive intellectual developmental disorder 75 (1); complex cortical dysplasia with other brain malformations 15 (1); lissencephaly 9 with complex brainstem malformation (1); lissencephaly 10 (1); leukoencephalopathy with variable cortical brain malformations and/or hydrocephalus (1); lissencephaly 7 with cerebellar hypoplasia (2); lissencephaly 3 (8); lissencephaly 8 (1); microlissencephaly (10); lissencephaly 1 (1); X-linked lissencephaly 2 (1); X-linked lissencephaly 1 (1); Cobblestone Lissencephaly (15)
